Organism: Caenorhabditis elegans
Source: Alliance of Genome Resources disease annotations
Evidence codes: IEA electronic annotation

Associated genes (1):
- C16D9.6 (N-acetylgalactosaminide beta-1,3-galactosyltransferase): implicated via orthology, IEA based on C1GALT1C1 (Hsa)

Disease: Tn polyagglutination syndrome
A hematopoietic system disease that is characterized by red blood cells that agglutinate upon exposure to almost all human sera, but not to autologous serum or the sera of newborns and has material basis in somatic mutation in the C1GALT1C1 gene on chromosome Xq24.
Identifier: DOID:0080520
Synonyms: Galactosyltransferase Deficiency; POLYAGGLUTINABLE ERYTHROCYTE SYNDROME; TN POLYAGGLUTINATION SYNDROME, SOMATIC; TNPS; Tn Syndrome
Parent terms: is a syndrome; is a polyagglutination
